Compound: SKF-97623
Species: Homo sapiens
Database: Probes & Drugs

Targets (4):
- NQO2 (N-ribosyldihydronicotinamide:quinone dehydrogenase 2): inhibitor; biochemical pActivity 5.89
- ADORA2B (adenosine A2b receptor): biochemical pActivity 4.82; cellular pActivity 4.62
- ADORA2A (adenosine A2a receptor): biochemical pActivity 5.07; cellular pActivity 5.16
- ADORA1 (adenosine A1 receptor): biochemical pActivity 4.83; cellular pActivity 4.92
